Disease: blepharophimosis, ptosis, and epicanthus inversus syndrome
Species: Danio rerio
Database: Alliance of Genome Resources disease annotations
Description: A syndrome characterized by blepharophimosis, ptosis, epicanthus inversus, and telecanthus with (type I) or without (premature ovarian failure) that has material basis in heterozygous or rarely homozygous mutation in the FOXL2 gene on chromosome 3q22.3.
Identifier: DOID:14778
Synonyms: blepharophimosis, ptosis, and epicanthus inversus; blepharophimosis-ptosis-epicanthus inversus syndrome; blepharophimosis syndrome; BPES
Parent terms: is a autosomal genetic disease; is a blepharophimosis; is a Duane retraction syndrome; is a Urogenital Abnormalities; is a Skin Abnormalities
Evidence codes: IEA electronic annotation

Associated genes (2):
- foxl2a (forkhead box L2a): implicated via orthology, IEA based on FOXL2 (Hsa), Foxl2 (Mmu)
- foxl2b (forkhead box L2b): implicated via orthology, IEA based on FOXL2 (Hsa), Foxl2 (Mmu)
